# AHDC1 (AT-hook DNA binding motif containing 1)

Organism: Homo sapiens
Source: ChEA3 tissue library, breast
Content: genes co-expressed with the factor in samples of this tissue

Co-expressed genes (300):
CIC, MAP3K6, NFIC, LTBP3, WDTC1, PIP5K1C, ZNF865, FZR1, PKD1, NCOR2, RP11-1212A22.1, MIER2, NISCH, SIX5, WDR81, ATN1, SLC27A1, SKI, PKD1P6, MAP1S, POLRMT, PLEKHA4, MIB2, LTBP4, BICRA,
ARHGEF10L, RP11-958N24.1, PLEKHM2, TUBGCP6, TRIOBP, ABHD17A, PTPN23, PPP1R12C, MED16, TECPR1, KMT2B, FHIP2B, DENND2B, CAMTA2, TMEM259, SUN2, RERE, SPPL2B, CX3CL1, ARID5A, LMF2, DCHS1, NOTCH3, PHRF1, BTBD2,
PRR12, ARHGEF40, LZTS2, TGFB1I1, SCAF1, SORBS3, NCKAP5L, ZYX, GNA11, SBNO2, INTS1, MAP2K7, RAB11B, PML, ARHGEF17, TNRC18, AGRN, MAU2, CEP170B, HDAC5, SCAP, MAPKBP1, MED25, ZDHHC1, GRAMD1A,
WASF2, TLE2, ZNF358, KRABD3, SAMD4B, DMWD, TNK2, CAPN10, CBX7, ZSWIM4, SNAPC4, HPS1, FLYWCH1, PLD3, ZDHHC8, EFS, COL18A1, SDC3, NUCB1, FBRSL1, GPSM1, CABIN1, LIMS2, SF3A2, SCAMP4,
PKD1P1, ADGRA2, ANKRD11, LTBP2, ZC3H7B, MYH11, HSPG2, NACAD, SYMPK, SLC12A4, RP11-514P8.6, AGAP3, FRMD8, PELP1, LZTR1, SOX10, ARVCF, FKBP8, RGMA, DAB2IP, MVP, NES, INPP5E, NEURL4, RUSC2,
TSC2, PRAG1, MINK1, PLXNB2, LRP3, RNPEPL1, EPN1, OBSL1, BAHCC1, ZBTB7A, BOC, ZMIZ2, RALGDS, PLEKHH3, STAC2, CDC42EP1, PLD2, TNS2, FOXP4, NUMBL, NRBP2, WNK2, RFX1, SELENON, NFIX,
FBXO46, PALD1, OBSCN, MEGF6, ECE1, GLIS2, CICP14, MAP3K11, RP11-949J7.8, MEGF8, HDAC7, CAPN15, RAB3IL1, TAB1, CTIF, ARSA, RTEL1-TNFRSF6B, ENG, DMPK, ACTA2, CLCN7, MGRN1, TBC1D17, SHC2, CYB5R3,
TAF1C, RAB43, TCF7L1, CSNK1G2, PCBP4, TRIM56, SGSM3, JMJD7-PLA2G4B, ATP13A2, TBKBP1, LMOD1, WIZ, ADAMTS10, STAT6, TRABD, AP3D1, AC255361.1, STK25, FAAP100, TESK1, LENG8, ZBTB47, VPS51, SMG6, HIC1,
HECTD3, PPP1R13L, SLC39A13, PAK4, ACAP3, CACNA1C, MAPK8IP3, PPARD, PTPRF, ZNF628, DGCR2, ATP13A1, MFGE8, APBB1, EMILIN1, RASA4B, GGA1, KLHL21, SLC12A7, VAMP2, COL16A1, ZSCAN18, TMEM8B, LAMB2, ABCA7,
PPM1F, HAUS5, PPAN-P2RY11, TYK2, KAZN, LCAT, LRCH4, PLXNB1, PPP6R2, ZC3H3, MIDN, ARHGEF25, PICK1, PNMA8B, LAMA5, ZNF213, TRMT2A, TLE5, DUSP8, C1RL, REXO1, PLXNB3, NOTCH4, MAFK, DGKZ,
PNPLA2, SGSM2, GNG7, DGKQ, EPHB3, SLC38A10, FZD7, FES, RAI1, ZNF469, H6PD, TMCO4, ERF, RASIP1, AL513122.2, LYNX1, CLASRP, RASA4, CC2D1A, AKAP17A, RP11-274B21.3, APBA3, CTBP1, BCAR1, HDAC10,
RHOT2, MXD4, MBD3, C1orf159, MARK4, STAB1, MUM1, LMF1, EHMT2, ARHGAP33, BBS1, COL27A1, ANO8, ARMC5, HSF1, INF2, WDR6, CNKSR1, DHX34, SEMA6C, GAA, ZFP36L1, ZC3H13, ZNF579, HGS
